Organism: Caenorhabditis elegans
Source: WormBase anatomy annotations

Genes expressed here (5):
- egl-18 (Putative transcription factor egl-18): WBPaper00004833
- elt-6 (Transcription factor elt-6): WBPaper00004833
- hcp-3 (Histone H3-like centromeric protein hcp-3): uncertain, WBPaper00005281
- R144.3 (C2H2-type domain-containing protein): WBPaper00040986
- ten-1 (EGF-like domain-containing protein;Teneurin-1;Tox-GHH domain-containing protein): WBPaper00025239

Structure: ABprppaapp
embryonic cell
Identifier: WBbt:0006684
Parent terms: is a embryonic cell
